# SPCR

Organism: Caenorhabditis elegans
Source: Alliance of Genome Resources curated wild-type expression

Male specific sensory /motor neuron, innervates spicule protractor muscle

Genes expressed here (11):
- cho-1 (High-affinity choline transporter 1): (Nematoda Life Stage, in situ reporter) PMID:26705699
- cysl-1 (Cysteine synthase 1): (Nematoda Life Stage, in situ reporter) PMID:22405203
- egl-2 (Potassium voltage-gated channel protein eag): (Nematoda Life Stage, expression assay) PMID:32240955
- gar-3 (Muscarinic acetylcholine receptor gar-3): (Nematoda Life Stage, in situ reporter) PMID:17287516
- rig-6 (Contactin rig-6): (Nematoda Life Stage, in situ reporter) PMID:23123963
- top-1 (DNA topoisomerase 1): (Nematoda Life Stage, in situ reporter) PMID:22452997
- unc-103 (Cyclic nucleotide-binding domain-containing protein;Potassium voltage-gated channel unc-103): (Nematoda Life Stage, in situ reporter) PMID:12684455
- unc-17 (Vesicular acetylcholine transporter unc-17): (Nematoda Life Stage, in situ reporter) PMID:26705699; (Nematoda Life Stage, in situ reporter) PMID:11747813
- unc-38 (Acetylcholine receptor subunit alpha-type unc-38): (Nematoda Life Stage, in situ reporter) PMID:21423722
- unc-63 (Acetylcholine receptor subunit alpha-type unc-63): (Nematoda Life Stage, in situ reporter) PMID:21423722
- unc-7 (Innexin;Innexin unc-7): (Nematoda Life Stage, in situ reporter) PMID:26156999

Identifier: WBbt:0004967
Parent terms: is a SPC
